# GOBP_REGULATION_OF_MEIOTIC_CELL_CYCLE

Organism: Homo sapiens
Source: MSigDB 2026.2.Hs, GO biological process

regulation of meiotic cell cycle

Members (57):
CDC23, PRDM9, STRA8, CDC25A, CDC16, CNTD1, FZR1, HORMAD2, FBXO43, STK35, MOS, CDC26, INSR, ASPM, PKMYT1, METTL3, ANAPC10, ANAPC1, HORMAD1, MEIOC, RBM46, CDC25C, NANOS2, ANAPC15, YTHDC2,
MAPK15, CDC27, WEE2, ANAPC7, ANAPC13, RAD51AP1, OOEP, TRIP13, DMRT1, PDIK1L, REDIC1, PSMA8, ZWINT, NPPC, NPR2, ANAPC16, SIRT2, DUSP1, PLCB1, MEIOSIN, CDC25B, FBXO5, TTK, CDC20, SPATA22,
NPM2, CHFR, ANAPC2, ANAPC5, ANAPC4, RAD1, ANAPC11

Exact source: GO:0051445
